Organism: Homo sapiens
Source: Harmonizome dataset GO Molecular Function Annotations 2015
Set type: molecular function

Genes (16):
KCNK1, KCNK10, KCNK12, KCNK13, KCNK15, KCNK16, KCNK17, KCNK18, KCNK2, KCNK3, KCNK4, KCNK5, KCNK6, KCNK7, KCNK9, PANX1

Gene list: leak channel activity
Enables the transport of a solute across a membrane via a narrow pore channel that is open even in an unstimulated or 'resting' state. (Gene Ontology, GO_0022840)
Link: http://amigo.geneontology.org/amigo/term/GO:0022840
